Organism: Rattus norvegicus
Source: Rat Genome Database disease ontology annotations
Evidence codes: ISO sequence orthology; ISS sequence or structural similarity

Genes annotated directly (1):
- Cryab (crystallin, alpha B): ISO from OMIM; ISO from ClinVar PMID:14681890; ISS from MouseDO

Disease: adult-onset myofibrillar myopathy 2A
A myofibrillar myopathy that has material basis in heterozygous mutation in the alpha-B-crystallin gene on chromosome 11q23.
Identifier: DOID:0080093
Synonyms: alpha-B crystallinopathy; cardioskeletal myopathy, desmin-related, with cataract; desmin-related myopathy, associated with mutation in the CRYAB gene; MFM2; myofibrillar myopathy 2; myofibrillar myopathy, alpha-B crystallin-related
Parent terms: is a cardiomyopathy; is a autosomal dominant disease; is a myofibrillar myopathy; is a cataract
